Compound: 1-(4-hexylphenyl)prop-2-en-1-one
Species: Homo sapiens
Database: DSigDB
Evidence: PubChem bioassay activity

Targets (4):
- RGS4 (regulator of G protein signaling 4): Potency 2.6679 uM
- USP1 (ubiquitin specific peptidase 1): Potency 56.2341 uM
- EHMT2 (euchromatic histone lysine methyltransferase 2): Potency 11.2202 uM
- VDR (vitamin D receptor): Potency 4.4668 uM; Potency 39.8107 uM
